# Abnormality of limb bone

Organism: Homo sapiens
Source: Human Phenotype Ontology gene annotations
Further genes annotated only to more specific terms: 1864

Genes with this phenotype in their diseases (1):
- LEMD3 (LEM domain containing 3): Isolated osteopoikilosis (ORPHA:166119, very frequent)

Identifier: HP:0040068
Parent terms: is a Abnormality of the skeletal system; is a Abnormality of limbs
Child terms with annotated genes: Abnormal limb bone morphology (1865)
